Organism: Mus musculus
Source: Mouse Genome Informatics, Mammalian Phenotype annotations of single-gene genotypes

Genes whose perturbation gives this phenotype (12):
- Atp7a (ATPase, copper transporting, alpha polypeptide): Atp7a<Mo-blo>/Y PMID:937819
- Sftpc (surfactant associated protein C): Sftpc<tm1Swg>/Sftpc<tm1Swg> PMID:12519727
- Pdgfa (platelet derived growth factor, alpha): Pdgfa<tm1Cbet>/Pdgfa<tm1Cbet> PMID:8681381
- Robo1 (roundabout guidance receptor 1): Robo1<tm1Phr>/Robo1<tm1Phr> PMID:11734623
- Hoxa5 (homeobox A5): Hoxa5<tm1Rob>/Hoxa5<tm1Rob> PMID:17003488
- Fbn1 (fibrillin 1): Fbn1<tm1Rmz>/Fbn1<tm1Rmz> PMID:12598898; Fbn1<Tsk>/Fbn1<+> PMID:1587342
- Hnrnpa3 (heterogeneous nuclear ribonucleoprotein A3): Hnrnpa3<em1Ionsz>/Hnrnpa3<em1Ionsz> PMID:32321712
- Tgfb3 (transforming growth factor, beta 3): Tgfb3<tm1Jhg>/Tgfb3<tm1Jhg> PMID:7493022
- Gak (cyclin G associated kinase): Gak<tm1Noj>/Gak<tm1Noj> PMID:22022498
- Ltbp4 (latent transforming growth factor beta binding protein 4): Ltbp4<Gt(U3Cre)1Vmel>/Ltbp4<Gt(U3Cre)1Vmel> PMID:12208849
- Kl (klotho): Kl<kl>/Kl<kl> PMID:10615062
- Egfr (epidermal growth factor receptor): Egfr<tm1Rdk>/Egfr<tm1Rdk> PMID:9205141

Further genes annotated to more specific terms (42):
Abca12, Abca3, Ace2, Adra2b, B4galt1, Cav1, Cav2, Cdk10, Crh, Ctsk, Cux1, Dpp4, Dusp1, Epas1, Errfi1, Fbxw7, Gyg1, Hat1, Hck, Kdm6b, Lpo, Man1a2, Mapk8ip3, Mmp14, Ndst1,
Nos3, Npc1, Npc2, Nr3c1, Pdpn, Pkdcc, Rab38, Sftpd, Sgpl1, Slc27a4, Tie1, Tmem38b, Tomm5, Trps1, Vegfa, Zmynd10, Zswim8

Phenotype: abnormal pulmonary interalveolar septum morphology
any structural anomaly of the tissue intervening between two adjacent pulmonary alveoli, which consists of the basement membranes of alveolar-lining epithelium (mostly type I pneumocytes) and capillary endothelium; thicker alveolar septal regions may also contain elastic fibers, collagen, interstitial cells, smooth muscle cells, mast cells, lymphocytes and monocytes
Identifier: MP:0010900
Synonyms: abnormal alveolar septum morphology; abnormal interalveolar septum morphology; abnormal septum interalveolare morphology
Parent terms: is a abnormal pulmonary acinus morphology
Child terms with annotated genes: thick pulmonary interalveolar septum (43); abnormal alveolocapillary membrane morphology (2); abnormal alveolar pore morphology (3)
